# AAGAUCC

Organism: Arabidopsis thaliana
Source: miEAA, miRBase Seed family mature

microRNAs (1):
ath-miR850
